Organism: Caenorhabditis elegans
Source: WormBase phenotype annotations

Genes whose perturbation gives this phenotype (5):
- akt-1 (Serine/threonine-protein kinase akt-1): (allele) WB:WBVar00088928
- cdh-12 (Cadherin domain-containing protein): (allele) WB:WBVar00088944
- eak-3 (Enhancer of AKt-1 null): (allele) WB:WBVar00088944
- rict-1 (RICTOR_N domain-containing protein;Rapamycin-insensitive companion of mTOR domain-containing protein): (allele) WBPaper00053668
- vab-1 (Ephrin receptor 1): (allele) WBPaper00035407

Phenotype: temperature induced dauer formation increased
Animals are more likely to form dauers at temperatures that do not induce dauer entry in control animals.
Identifier: WBPhenotype:0000128
Parent terms: is a temperature induced dauer formation variant
